Glutamate receptor AMPA 3 (GRIA3)
Therapeutic Target Database, successful target

Gene: GRIA3
Synonyms: Glutamate receptor ionotropic, AMPA 3; GluRK3; GluRC; GluR3; GluA3; GRIA3; AMPAselective glutamate receptor 3
Class: Glutamate-gated ion channel
Function: Receptor for glutamate that functions as ligand-gated ion channel in the central nervous system and plays an important role in excitatory synaptic transmission. L-glutamate acts as an excitatory neurotransmitter at many synapses in the central nervous system. Binding of the excitatory neurotransmitter L- glutamate induces a conformation change, leading to the opening of the cation channel, and thereby converts the chemical signal to an electrical impulse. The receptor then desensitizes rapidly and enters a transient inactive state, characterized by the presence of bound agonist. In the presence of CACNG4 or CACNG7 or CACNG8, shows resensitization which is characterized by a delayed accumulation of current flux upon continued application of glutamate.

Drugs by highest clinical status
Approved: E-2007 (inhibitor)
Investigative: joro toxin (blocker (channel blocker)); ATPO (antagonist); (S)-5-fluorowillardiine (agonist); [3H]AMPA (modulator); [3H]CNQX (modulator)
